# cytosol

Organism: Candida tropicalis MYA-3404
Source: Gene Ontology annotations
Aspect: cellular component
Evidence codes: IEA electronic annotation

The part of the cytoplasm that does not contain organelles but which does contain other particulate matter, such as protein complexes.

Genes annotated directly: located in, IEA (60):
CTRG_00423, YCP4, IDP2, FBA1, CTRG_05375, TRR1, CTRG_02659, CTRG_03917, TFS1, IPP1, ACT1, TPI1, URA3, GCN5, YNK1, TDH3, HSP104, CDC60, BCY1, GPD1, ENO1, TRX1, CTN1, HXK1, TFP1,
MSN4, SSB1, PGK1, TIF, PIL1, YPD1, ACO1, ACS2, CAT1, GPM1, ASC1, CYP1, TPK2, CTRG_02435, CTN3, PGI1, PDB1, IDH2, HSP70, GND1, ACS1, HSP60, SPE3, GDH2, ATP2,
CTRG_00142, RPP2B, ACH1, CTRG_01277, CDC48, CYS4, BMH1, TPK1, ZWF1, PDC11

Further genes annotated to more specific terms (9):
SUP35 PFK1 RNR3 RNR22 PFK2 LEU1 RNR21 RNR1 CTRG_04184

Identifier: GO:0005829
Parent terms: is a cellular anatomical structure; part of cytoplasm
Child terms with annotated genes: phosphopyruvate hydratase complex (2); 6-phosphofructokinase complex (2); ribonucleoside-diphosphate reductase complex (4); 3-isopropylmalate dehydratase complex (1); cytosolic ribosome (1)
